Organism: Homo sapiens
Source: DSigDB
Evidence: text mining of abstracts

Genes named with it (19):
- SETD2 (SET domain containing 2, histone lysine methyltransferase): PMID 21625847, 20169098, 21673063, 23331791, 22665973, 21765463
- VEGFA (vascular endothelial growth factor A): PMID 22665973, 20371722, 24552320, 24494026, 24109193, 20702613
- RHO (rhodopsin): PMID 22374727, 23333535, 22660213, 20381868, 24656794
- ELF3 (E74 like ETS transcription factor 3): PMID 24959385, 23006513, 23011016, 19812371, 23029106
- PARP2 (poly(ADP-ribose) polymerase 2): PMID 21795476, 23237975, 22326574, 23762475, 22158865, 22158865
- ATM (ATM serine/threonine kinase): PMID 22170260, 21765463, 22291137, 23012366, 22101337, 23729402
- ABCG2 (ATP binding cassette subfamily G member 2 (JR blood group)): PMID 23635651, 22360854, 22923785, 23686319, 23897419, 23028879
- TP53 (tumor protein p53): PMID 23024792, 21515735, 22904680, 22138446, 22170260, 24401611
- TOP1 (DNA topoisomerase I): PMID 23995680, 22049384, 23284638, 20924131, 22934142, 23028879
- PDSS1 (decaprenyl diphosphate synthase subunit 1): PMID 23686319, 24565587, 22158045, 24603438, 23376119, 24549232
- BCL2 (BCL2 apoptosis regulator): PMID 20808253, 21959046, 19648970, 22138446, 24959385, 24603438
- CDT1 (chromatin licensing and DNA replication factor 1): PMID 20138015, 23635651, 22923785, 21515735, 23686319, 23686319
- PR@: PMID 20205253, 20660830, 20017204, 23650219, 20581887, 23591400
- DHDDS (dehydrodolichyl diphosphate synthase subunit): PMID 20202723, 21463912, 24878199, 20392545, 21210765
- EGFR (epidermal growth factor receptor): PMID 24448640, 24575024, 20460504, 24980828, 19765546, 24494026
- CSF3 (colony stimulating factor 3): PMID 21965760, 20010424, 22516936, 24657302, 19935387
- CASP3 (caspase 3): PMID 21954443, 22436457, 22452992, 23134462, 23237975, 22488590
- H2AX (H2A.X variant histone): PMID 20924131, 23928469, 23906928, 21795476, 21227924, 22105790
- BRCA1 (BRCA1 DNA repair associated): PMID 23028879, 20145144, 22488590, 22101337, 23548269, 20875401

Compound: TOPOTECAN HYDROCHLORIDE
